Organism: Mus musculus
Source: miEAA, GO Annotations indirect mature

microRNAs (2):
mmu-miR-30e-5p, mmu-miR-15a-5p

microRNA set: stearic acid binding (GO:0070540)
